Pectoral_fin
Homo sapiens, Enrichr library Jensen TISSUES

Set type: genes or proteins expressed in a tissue or cell type
Resource: http://tissues.jensenlab.org/

Genes (17):
KRTAP1-1 DNAJC24 LBX2 BHLHA9 FGF16 RFXANK TBX4 ZC4H2 MT-CYB ZP2 NDST3 ALDH1A2 MT-CO1 FIBIN TBX5 SNIP1 LGR6
